Organism: Homo sapiens
Source: Rat Genome Database Pathway Ontology annotations
Evidence codes: EXP inferred from experiment; ISO sequence orthology

Genes annotated directly (1):
- SARDH (sarcosine dehydrogenase): ISO PMID:2417560

Genes annotated directly: EXP from SMPDB (8):
- AHCY (adenosylhomocysteinase)
- ALDH7A1 (aldehyde dehydrogenase 7 family member A1)
- BHMT (betaine--homocysteine S-methyltransferase)
- CHDH (choline dehydrogenase)
- MAT2A (methionine adenosyltransferase 2A)
- MAT2B (methionine adenosyltransferase 2 non-catalytic beta subunit)
- MTR (5-methyltetrahydrofolate-homocysteine methyltransferase)
- PEMT (phosphatidylethanolamine N-methyltransferase)

Further genes annotated to more specific terms (2):
CHAT, ACHE

Pathway: choline metabolic pathway
Choline metabolism is important for the synthesis of phosphatidylcholine in mammalian cells. Its oxidation results in the production of betaine, an important methyl donor. In the brain, it is converted to the powerful neurotransmitter acetylcholine.
Identifier: PW:0000212
Parent terms: is a biogenic amines and polyamines metabolic pathway
Child terms with annotated genes: acetylcholine metabolic pathway (2)
